Organism: Homo sapiens
Source: Harmonizome dataset GeneRIF Biological Term Annotations
Set type: biological term
Association: gene-biological term associations from literature-supported statements describing functions of genes
Measurement: association by literature curation

Genes (11):
- ABCB1 (ATP binding cassette subfamily B member 1)
- CFLAR (CASP8 and FADD like apoptosis regulator)
- CYP2D6 (cytochrome P450 family 2 subfamily D member 6 (gene/pseudogene))
- ITGAV (integrin subunit alpha V)
- ITGB3 (integrin subunit beta 3)
- KCNH2 (potassium voltage-gated channel subfamily H member 2)
- MALT1 (MALT1 paracaspase)
- MCL1 (MCL1 apoptosis regulator, BCL2 family member)
- MTOR (mechanistic target of rapamycin kinase)
- PTK2 (protein tyrosine kinase 2)
- TNFSF10 (TNF superfamily member 10)

Set: thioridazine
A phenothiazine derivative having a methylsulfanyl subsitituent at the 2-position and a (1-methylpiperidin-2-yl)ethyl] group at the N-10 position. (Chemical Entities of Biological Interest Ontology, CHEBI_9566)
